adult antennal lobe projection neuron DA3 adPN
Drosophila melanogaster, Alliance of Genome Resources curated wild-type expression

Adult uniglomerular antennal lobe projection neuron from the ad neuroblast (ALad1) lineage whose dendrites mainly innervate antennal lobe glomerulus DA3. This is the second cell type to be generated post-embryonically by neuroblast ALad1 (Yu et al., 2010). There are around two of these per hemisphere, they fasciculate with the medial antennal lobe tract and they are cholinergic (Bates et al., 2020).

Identifier: FBbt:00100384
Synonyms: DA3 adPN; DA3_adPN
Parent terms: is a secondary neuron; is a adult olfactory projection neuron; is a antennal lobe projection neuron to mushroom body; is a adult antennal lobe projection neuron to lateral horn; is a adult cholinergic neuron; is a adult uniglomerular antennal lobe projection neuron adPN

Genes expressed here (2):
- acj6 (abnormal chemosensory jump 6): (adult stage, in situ reporter) PMID:20808769
- Ten-m (Tenascin major): (adult stage, in situ reporter) PMID:22425994
